atrioventricular canal morphogenesis
Homo sapiens, Gene Ontology annotations

The developmental process by which an atrioventricular canal is generated and organized.

Identifier: GO:1905222
Synonyms: atrial canal morphogenesis; atrio-ventricular canal morphogenesis; AV canal morphogenesis; AVC morphogenesis
Parent terms: is a anatomical structure morphogenesis; part of atrioventricular canal development
Aspect: biological process
Evidence codes: IEA electronic annotation; ISS sequence or structural similarity

Genes annotated directly (4):
- TBX2 (T-box transcription factor 2): involved in, IEA; ISS PMID:22130515
- TBX3 (T-box transcription factor 3): involved in, IEA; ISS PMID:22130515
- BMP2 (bone morphogenetic protein 2): involved in, ISS; IEA
- ENG (endoglin): involved in, ISS; IEA
